GO term: negative regulation of smoothened signaling pathway
Species: Bos taurus
Database: Gene Ontology annotations
Description: Any process that stops, prevents, or reduces the frequency, rate or extent of smoothened signaling.
Identifier: GO:0045879
Synonyms: down regulation of smoothened signaling pathway; down-regulation of smoothened signaling pathway; downregulation of smoothened signaling pathway; negative regulation of hedgehog signaling pathway; negative regulation of hh signaling pathway; negative regulation of smoothened signalling pathway
Parent terms: is a regulation of smoothened signaling pathway; is a negative regulation of signal transduction
Regulates: negatively regulates smoothened signaling pathway
Child terms with annotated genes: negative regulation of smoothened signaling pathway involved in dorsal/ventral neural tube patterning (1)
Aspect: biological process
Evidence codes: IBA biological aspect of ancestor; IDA direct assay; IEA electronic annotation; ISS sequence or structural similarity

Genes annotated directly (3):
- KCTD1 (potassium channel tetramerization domain containing 1): involved in, ISS
- PTCH1 (patched 1): involved in, IDA PMID:24990743; IEA
- SUFU (SUFU negative regulator of hedgehog signaling): involved in, IBA; IEA

Genes annotated directly: involved in, IEA (14):
- NCOA2 (nuclear receptor coactivator 2)
- TULP3 (TUB like protein 3)
- PTCH2 (patched 2)
- GLIS2 (GLIS family zinc finger 2)
- PRKCD (protein kinase C delta)
- KCTD6 (potassium channel tetramerization domain containing 6)
- RAB23 (RAB23, member RAS oncogene family)
- BTRC (beta-transducin repeat containing E3 ubiquitin protein ligase)
- PRKACA (protein kinase cAMP-activated catalytic subunit alpha)
- MEGF8 (multiple EGF like domains 8)
- GSK3B (glycogen synthase kinase 3 beta)
- VCP (valosin containing protein)
- MOSMO (modulator of smoothened)
- GLI3 (GLI family zinc finger 3)

Further genes annotated to more specific terms (1):
- GPR161 (G protein-coupled receptor 161)
